Organism: Schizosaccharomyces pombe
Source: PomBase single-locus phenotype annotations

Genes whose perturbation gives this phenotype (2):
- pho2 (4-phosphoerythronate phosphatase/2-phosphoglycolate phophatase): pho2delta (deletion, Enzyme assay data) PMID:31239353
- pho8 (alkaline phosphatase): pho8-E478K (amino_acid_mutation, Knockdown, Enzyme assay data) PMID:31239353; pho8-G475S (amino_acid_mutation, Knockdown, Enzyme assay data) PMID:31239353; pho8delta (deletion, Enzyme assay data) PMID:31239353

Phenotype: decreased alkaline phosphatase activity during stress response to zinc ion
A molecular function phenotype in which the observed rate of alkaline phosphatase activity is decreased during a cellular stress response to zinc ions.
Identifier: FYPO:0007044
Synonyms: decreased alkaline phosphatase activity during cellular response to excess zinc; decreased alkaline phosphatase activity during cellular response to high zinc level; decreased alkaline phosphatase activity during cellular stress response to zinc ion; decreased alkaline phosphatase activity during response to zinc ion stress; reduced alkaline phosphatase activity during stress response to zinc ion
Parent terms: is a decreased alkaline phosphatase activity
